Organism: Homo sapiens
Source: ChEA3 tissue library, muscle
Content: genes co-expressed with the factor in samples of this tissue

Co-expressed genes (300):
ATP8A2P2, VPS13A, USF3, N4BP2L2, RP11-18B3.3, RP11-427P5.2, ANKAR, PTPRQ, SPPL2A, HERC1, AC006994.1, JAK2, TMEM14EP, SIX6, CEP350, RP11-18B3.2, TCP11L2, RP11-795J1.2, CTD-2540L5.9, KLHL24, AC013439.4, CXCR6, KANSL1L, ICE2, RIF1,
ADAM20, MED13, KCNJ2, GTF2IRD2, XPO4, LRP1B, RP11-259P15.4, RALGAPA1, AKAP9, PDSS1P1, ABCA5, ZNF782, SALL4P7, NEK10, KRASP1, CH17-472G23.4, RIMKLBP2, RP11-213G2.3, TATDN2P3, RP11-93L14.1, RP11-494I9.1, USP54, DMD, TAS2R30, YBX1P3,
CCNL2P1, PRKAA2, VPS8, TSPYL6, AC096949.1, PCDHGB8P, CLASP1, GS1-115G20.2, PKD2L2, UBN2, SCAF8, ATP8A1, FILIP1L, RP3-472M2.2, TAS2R64P, USP24, VPS13D, PYGO1, TMEM131, PZP, ZBTB20, PXDNL, ANO5, RTTN, CTD-2265D6.2,
PCDHGB9P, C6orf163, SRMP2, RP11-305O4.2, DNAH3, PTPN4, UBR2, CCDC39, NDUFB4P2, DPH6, ZC3H6, ADRB2, VWA8, ALDH8A1, EPC1, ITIH6, ZNF91, ELF2, NEB, SLCO5A1, ROCK2, AC094019.4, UNC13B, GREB1L, BRD10,
SNRPGP4, CMYA5, SP4, MYO9A, ATOSA, CPT2, ZNF808, AC018463.4, TNKS2, TAS2R18P, PCM1, VPS26BP1, NUDT13, LNPEP, GPR18, RP11-390M11.1, FANCC, TDRD3, SULT1C2, ZNF268, B3GALNT2, FBXW7, ASH1L, TPRXL, RP11-159H10.4,
ITGAD, IKZF2, RPL18P10, VPS13C, CLK4, ZNF594, CCL16, UBE3A, HECTD1, PCMTD1, CEP85L, SPATA31G1, ZFX, ZNF780B, GCFC2, GPATCH2L, RP11-1074O12.1, RP11-175B9.2, ATG2B, BICRAL, TUT4, PIAS2, PDE7A, RP5-1087E8.2, USP13,
RP11-793H13.12, PPP1R3A, ODAD1, FHIP1A, HNRNPCP7, MTND1P11, KIAA1217, ZNF721, FEZ2, SSH2, AC092641.2, TTN, RP11-5N19.3, RAB11FIP1P1, LGR5, FRY, WDR7, AKAP6, LTV1P1, RP11-578F21.1, RP11-1023L17.1, ABCB4, TMEM131L, SYF2P2, NPHP1,
RP11-271C24.3, CDKAL1, NR3C2, UBA52P9, METTL25, KLHL31, TAS2R13, FNIP1, PNPT1P1, ARGFXP1, KIF1B, RMND5A, HSPBAP1, C4BPA, SIM1, RP11-183E9.2, HFM1, ATF7IP, KMT2C, SNRPGP18, DDI2, RP3-509L4.3, ZNF577, NT5C2, ZNF17,
PA2G4P3, ZNF407, MLIP, MBNL1, DOP1A, ZNF160, RP1-106C24.1, RNF115, CTD-2146O16.1, RANP7, IHO1, PPP2R3A, MDN1, ZNF44, GIGYF2, DENND2C, PTGR3, RBM22P1, HIPK3, ZNF776, NHLRC2, ZNF774, ENAM, PCDHGA8, ZBTB44,
DDX18P5, RBL1, MLANA, NAA16, DYRK1A, RP11-482L11.1, SPG11, PPP1R1C, RC3H1, ESR1, RALGAPA1P1, RP11-775J23.2, UNC13C, NR1D2, SPDYE16, ZNF772, ERBIN, ZXDA, ZNF573, PRSS42P, CLASP2, MTND5P14, MTCO3P11, MARCHF6, GAPDHP42,
RP11-177N22.2, PCDHGA5, RP11-528A10.2, PEX1, BRWD1, SDAD1P4, RFX7, BRIX1P1, BAZ2B, RICTOR, SNX13, PCDHGA6, ICA1L, ZNF680, USP15, APOC1P1, KALRN, TUBD1, RP11-665C16.1, RP11-289A15.1, CAMSAP2, RP11-568K15.1, RALGAPA2, RASSF9, INO80D,
SOX6, HELZ, APC, MRPS30, LARP4P, QKI, S1PR3, MYPN, PLCL2, MED13L, BEST3, AGBL1, ZNF101P2, UBR3, BTG1P1, GTF2IRD2B, C14orf39, QRSL1P3, NDUFB5P1, ZNF398, CNOT4, CPED1, SAR1B, CARINH, ANKRD12

Transcription factor: ARGFX (arginine-fifty homeobox)
